# negative regulation of ribosomal large subunit export from nucleus

Organism: Rattus norvegicus
Source: Gene Ontology annotations
Aspect: biological process
Evidence codes: ISO sequence orthology

Any process that stops, prevents, or reduces the frequency, rate or extent of ribosomal large subunit export from nucleus.

Genes annotated directly (1):
- Rbm10 (RNA binding motif protein 10): involved in, ISO

Identifier: GO:2000204
Synonyms: negative regulation of ribosomal large subunit export from cell nucleus; negative regulation of ribosomal large subunit export out of nucleus; negative regulation of ribosomal large subunit transport from nucleus to cytoplasm; negative regulation of ribosomal large subunit-nucleus export
Parent terms: is a negative regulation of ribosomal subunit export from nucleus; is a regulation of ribosomal large subunit export from nucleus
Regulates: negatively regulates ribosomal large subunit export from nucleus
